Ductal carcinoma in situ
Homo sapiens, Enrichr library Jensen DISEASES

Set type: genes associated with a disease
Resource: http://diseases.jensenlab.org/

Genes (18):
BRCA1, BRCA2, CCND1, CDH1, CYP19A1, EGFR, ERBB2, IDH2, KRT14, KRT17, KRT5, KRT8, PDPN, PGR, PIP, PPP3R1, S100A7, TP53
